Organism: Homo sapiens
Source: Harmonizome dataset DrugBank Drug Targets
Set type: drug
Association: protein-drug associations by manual literature curation
Measurement: association by literature curation

Genes (3):
CHRM2, CHRNA2, BCHE

Gene set: Doxacurium chloride
The dichloride salt of doxacurium. It is a mixture of the (1R,2S,1'S,2'R), (1R,2S,1'R,2'S) and (1S,2R,1'S,2'R) stereoisomers (a meso isomer and two enantiomers, respectively) of 2,2'-[(1,4-dioxobutane-1,4-diyl)bis(oxypropane-3,1-diyl)]bis[6,7,8-trimethoxy-2-methyl-1-(3,4,5-trimethoxybenzyl)-1,2,3,4-tetrahydroisoquinolinium] dichloride, all of which are in a trans configuration at the 1 and 2 positions of the tetrahydroisoquinolinium rings. A competitive neuromuscular blocker, it is used to provide muscle relaxation in general anaesthesia and to facilitate mechanical ventilation in patients in intensive care. (Chemical Entities of Biological Interest Ontology, CHEBI_4707)
Link: http://www.drugbank.ca/drugs/DB01135
